Organism: Sus scrofa
Source: Gene Ontology annotations
Aspect: molecular function
Evidence codes: IBA biological aspect of ancestor; IDA direct assay; IEA electronic annotation; TAS traceable author statement

Genes annotated directly (4):
- CRISPLD2 (cysteine rich secretory protein LCCL domain containing 2): enables, IBA; IEA
- ENG (endoglin): enables, IDA PMID:8294451; IEA
- TGFBR3 (transforming growth factor beta receptor 3): enables, TAS PMID:1333192; IBA
- TGFBR3L (transforming growth factor beta receptor 3 like): enables, IBA

Genes annotated directly: enables, IEA (10):
- BGN (biglycan)
- SERPINE2 (serpin family E member 2)
- VIT (vitrin)
- EGFLAM (EGF like, fibronectin type III and laminin G domains)
- LOC396700 (tryptase)
- EXTL2 (exostosin like glycosyltransferase 2)
- CCDC80 (coiled-coil domain containing 80)
- DCN (decorin)
- SHH (sonic hedgehog signaling molecule)
- NDNF (neuron derived neurotrophic factor)

Further genes annotated to more specific terms (89):
- AAMP (angio associated migratory cell protein)
- ADAMTS1 (ADAM metallopeptidase with thrombospondin type 1 motif 1)
- ADAMTS15 (ADAM metallopeptidase with thrombospondin type 1 motif 15)
- ADAMTS5 (ADAM metallopeptidase with thrombospondin type 1 motif 5)
- ADGRG1 (adhesion G protein-coupled receptor G1)
- AMBP (alpha-1-microglobulin/bikunin precursor)
- ANG (angiogenin)
- AOC1 (amine oxidase copper containing 1)
- APLP1 (amyloid beta precursor like protein 1)
- APLP2 (amyloid beta precursor like protein 2)
- APOA5 (apolipoprotein A5)
- APOB (apolipoprotein B)
- APOE (apolipoprotein E)
- APP (amyloid beta precursor protein)
- AZU1 (azurocidin 1)
- BSPH1 (binder of sperm protein homolog 1)
- CCN1 (cellular communication network factor 1)
- CCN2 (cellular communication network factor 2)
- CCN3 (cellular communication network factor 3)
- CCN4 (cellular communication network factor 4)
- CCN5 (cellular communication network factor 5)
- CCN6 (cellular communication network factor 6)
- CHRD (chordin)
- CLEC3B (C-type lectin domain family 3 member B)
- COL5A1 (collagen type V alpha 1 chain)
- COL5A3 (collagen type V alpha 3 chain)
- COLQ (collagen like tail subunit of asymmetric acetylcholinesterase)
- COMP (cartilage oligomeric matrix protein)
- CXCL11 (C-X-C motif chemokine ligand 11)
- CXCL8 (C-X-C motif chemokine ligand 8)
- ECM2 (extracellular matrix protein 2)
- EFEMP2 (EGF containing fibulin extracellular matrix protein 2)
- ELANE (elastase, neutrophil expressed)
- EVA1C (eva-1 homolog C)
- F2 (coagulation factor II, thrombin)
- FBLN7 (fibulin 7)
- FBN1 (fibrillin 1)
- FGF1 (fibroblast growth factor 1)
- FGF10 (fibroblast growth factor 10)
- FGFBP3 (fibroblast growth factor binding protein 3)
- FGFR1 (fibroblast growth factor receptor 1)
- FGFR4 (fibroblast growth factor receptor 4)
- FURIN (furin, paired basic amino acid cleaving enzyme)
- GFRA2 (GDNF family receptor alpha 2)
- GPNMB (glycoprotein nmb)
- HBEGF (heparin binding EGF like growth factor)
- HRG (histidine rich glycoprotein)
- IGHM
- IMPG2 (interphotoreceptor matrix proteoglycan 2)
- JCHAIN (joining chain of multimeric IgA and IgM)
- LIPH (lipase H)
- LIPI (lipase I)
- LOC100520680 (platelet factor 4)
- LPL (lipoprotein lipase)
- LRPAP1 (LDL receptor related protein associated protein 1)
- LYSMD3 (LysM domain containing 3)
- MDK (midkine)
- MPO (myeloperoxidase)
- MSTN (myostatin)
- NELL1 (neural EGFL like 1)
- NRTN (neurturin)
- PCOLCE (procollagen C-endopeptidase enhancer)
- PCOLCE2 (procollagen C-endopeptidase enhancer 2)
- PCSK6 (proprotein convertase subtilisin/kexin type 6)
- PDCD5 (programmed cell death 5)
- PGLYRP1 (peptidoglycan recognition protein 1)
- PGLYRP2 (peptidoglycan recognition protein 2)
- PLA2G2D (phospholipase A2 group IID)
- POSTN (periostin)
- PPIA (peptidylprolyl isomerase A)
- PRELP (proline and arginine rich end leucine rich repeat protein)
- PTN (pleiotrophin)
- PTPRC (protein tyrosine phosphatase receptor type C)
- RPL22 (ribosomal protein L22)
- RSPO2 (R-spondin 2)
- RSPO3 (R-spondin 3)
- RTN4R (reticulon 4 receptor)
- SELP (selectin P)
- SFRP1 (secreted frizzled related protein 1)
- SLIT1 (slit guidance ligand 1)
- SLIT2 (slit guidance ligand 2)
- SLIT3 (slit guidance ligand 3)
- THBS1 (thrombospondin 1)
- THBS3 (thrombospondin 3)
- TLR2 (toll like receptor 2)
- TNFRSF11B (TNF receptor superfamily member 11b)
- TNXB (tenascin XB)
- TREM2 (triggering receptor expressed on myeloid cells 2)
- VEGFA (vascular endothelial growth factor A)

GO term: glycosaminoglycan binding
Binding to a glycan (polysaccharide) containing a substantial proportion of aminomonosaccharide residues.
Identifier: GO:0005539
Parent terms: is a carbohydrate derivative binding
Child terms with annotated genes: heparin binding (83); chondroitin sulfate binding (4); peptidoglycan binding (7); heparan sulfate binding (6)
